r9 part of external cuneate nucleus
Mus musculus (genes given as human orthologs), Harmonizome dataset Allen Brain Atlas Adult Mouse Brain Tissue Gene Expression Profiles

Set type: tissue
Association: gene-tissue associations by differential expression of gene across tissues
Measurement: gene expression by in situ hybridization

High expression (643):
ZNF827, CLEC1A, CHRNB1, CCR2, STAB2, ASAH1, SAT2, GPER1, BHMT2, OLR1, DYTN, CNDP2, MGRN1, SH2D4A, HIF1A, PSMF1, ZIC3, C1orf146, RNF215, IPMK, ASB2, ANGPTL6, PAX4, NYNRIN, ANKRD60,
ATG14, TAS2R46, ING1, GPX5, ADSS2, LEPROT, MRPS6, FYTTD1, RNF168, MIER3, IFT74, PLIN2, TAAR9, DCHS1, LSP1, LASP1, HOXA2, GPBP1L1, TSC1, ZNF846, SLC6A16, FOXO4, MED30, HOXB5, NUP98,
HELT, NDRG2, MAD1L1, TM2D1, MPHOSPH8, NUS1, UPF3A, LIG1, MICAL2, MVD, CLN8, TGFBR3, CBY2, TAS2R38, ZBTB7C, VRTN, CIMIP2B, FBXO7, XPO5, URGCP, IL12RB1, TBC1D5, F11, WFIKKN1, KLF1,
CCDC154, TAF15, CCDC43, TMCO5A, XPNPEP2, EHD4, P2RX2, PAX7, PSEN1, ZNF251, SST, MGAM, RAB28, LRRC8E, INTS11, IGSF23, TYW3, WDR70, APOA5, RUSF1, CDK10, OLIG3, LRRC34, KLHDC2, XIAP,
GHR, PIKFYVE, MISO1, C2CD4A, ZFHX4, NMRAL1, TAGLN2, ACBD4, BIVM, POGLUT1, FAAP20, NFATC2IP, ABCA9, TXN, CHM, SMIM23, GLIPR2, GEMIN5, TBX6, VPS35L, TCIRG1, HOXA5, PIK3C3, GGN, SH2D1B,
MFSD2B, SLC34A2, SLC23A3, HOXC6, ANKRD61, SLC35A5, ATP13A2, CUL4B, MFAP5, KIRREL2, HELB, FOXI2, SLC39A6, CACUL1, RGN, A4GALT, MSGN1, PHKG1, PHF6, YWHAG, IGFBP3, PRKAR1A, TASL, DHX37, FZR1,
LIN52, CTDP1, ASB12, USP31, TMEM43, CST7, CRISPLD2, BICD1, CRLS1, LRRC58, PIGQ, PGAP3, LY6G6C, KAT5, LHFPL3, NMU, KMT2A, NUB1, MPP1, GABRR2, USP33, FKTN, SMARCAL1, SYNGR4, ITPKB,
TLR5, ACBD3, LOC100129361, CDKN2A, HOXB2, HOXC5, SLC35G2, CAMTA1, PGPEP1L, PKD1L2, UHMK1, NUDT18, DNAJC9, ACP1, ZNF704, COPS7A, HPRT1, STX2, ST8SIA4, NPFF, MARCHF10, SCGN, LMX1A, UQCRFS1, JAK3,
ART5, DYNLT2B, CYP4A22, DDX17, CNGB3, PDE3B, VGF, XRN1, PCDHGB1, SNRPA1, RACK1, HOXC4, HMGA1, NDUFS1, SIGIRR, CEP164, PDCD1LG2, PARN, SLC39A11, WNT16, FASTKD2, PBDC1, PPP2R3C, TTC34, RIC8A,
RLIG1, TLR8, PLEKHN1, DMXL1, GFUS, MAP4K4, TUBB1, GALNT12, PCSK4, BPIFA3, ADAM32, RGS10, CEP170, C1orf52, PAIP2, COMMD8, ZNRF4, PLEKHM2, TNFSF14, NTRK3, FSAF1, POU3F2, FECH, PKD1L3, AP2A1,
KLKB1, UAP1, RMDN3, MUL1, MAVS, HYLS1, C12orf56, MKRN3, UQCC6, LCMT2, RRM2B, TM9SF2, PACSIN3, CST3, PNMA8B, CPN2, CA5A, KRT32, MYPOP, NSDHL, ITPR2, SMARCA2, MSMO1, RASGRF1, EVX1,
USP29, GORASP2, MOSPD3, USPL1, CDC5L, AGR2, JAG2, ETV3, AHSG, CDC42BPB, ZFTRAF1, PHOX2A, HOXB3, TMED3, RBPJL, RABGAP1, LEMD3, AIFM2, KCNA7, F11R, ALDH1A2, CPT1A, CCL11, IFT22, EIF3D,
HJURP, UBA2, EP300, SLC25A40, MYF5, TBC1D4, PRKAR1B, DCUN1D4, SLC8A3, MRPS7, KLHL14, KRT35, ZNHIT6, RBMS3, SUPT16H, WFDC8, FANCA, UBXN7, SMG8, YWHAZ, LGALS4, NPR3, HAUS1, TCEA3, ZFX,
SUCNR1, VAT1, FAM174A, TMEM252, USP5, PEX6, MAN1B1, NXF1, EVL, CDH1, SLC6A13, NAA25, TM4SF4, AP2A2, CREB3L2, PRPF3, CFDP1, DHRS1, ABCC9, KDM5D, IL15RA, TPD52L2, SNX3, CELSR1, USP22,
CD80, POR, LMOD3, TMEM247, TMT1A, GSTO1, SAXO1, SH2D1A, DDX11, ADORA3, OR51S1, PIGB, HEXA, PSMD11, MYBPC3, RAB5B, IZUMO1R, EMC8, CFAP36, MAP4K5, SHOC2, PPFIBP2, PRSS57, DSC2, DNTTIP2,
CD84, MIS18BP1, STX12, CHCHD4, DNAAF9, SSR2, DRAXIN, C6orf118, BCAN, CCT6A, OR10C1, RASGRP3, ADAD2, C16orf86, EIF3F, G6PC3, SLC4A8, IHH, EBF3, PGP, PRKAR2A, PLK3, OR51E1, NOP10, TMEM192,
EEF1E1, TIMM8B, TSPAN31, RHBDF1, KCNA5, PIGX, BRSK1, G6PD, PRRC2C, FAM217A, DYNLT3, HAUS6, BATF2, SLC27A2, MOV10L1, GAB2, ACSL3, PRORP, SLC13A2, SPAG9, FDPS, MSL1, HYAL2, NDUFA8, PHGDH,
SLC22A17, CHRNA1, DCUN1D5, LCN6, HMX3, TSHB, HYPK, IL21, LRRIQ4, TYMS, CCDC82, GLT1D1, AXIN1, LRIT2, FOXD2, CNTN4, PKD2L2, MYBL1, PATE2, TCFL5, GSPT2, TRPV1, ARHGEF10L, H3C8, TMEM225,
NAE1, WNT6, FADS3, PSME2, GHRH, ARAP3, IPO8, CAPRIN2, FARSB, NPFFR2, STIP1, PEX11B, GHSR, TARM1, PRPS1L1, BPNT2, SIPA1L2, A2M, SMAD1, TMEM106A, ATG3, CRPPA, CAPN3, C11orf58, PLEKHG2,
VCP, PRG3, DAO, STRN3, TMEM190, SRPRB, MKNK2, TMC7, TMEM35A, NDUFC1, IST1, CAPN5, DTD1, EME1, TYR, TYMP, ABCC8, KLHL25, ADAM7, C1GALT1C1, GATA1, STIL, HYKK, ARL4C, UNCX,
TAFA5, INTU, SPINT4, VSX2, CWC25, PYGO2, TTC33, LTBR, GAN, PTOV1, FADS1, OSBPL1A, ARF5, ANKRD39, LVRN, TMED5, KDM2A, COL8A1, DDX56, PRLHR, ATP2C2, UBE2Z, SCOC, SLIT2, ATF4,
ENTPD1, KCNJ1, PIDD1, MKKS, IGDCC4, GRB14, CTNNBIP1, SALL3, TBK1, ARRB2, RNF103, COG7, LINGO4, PREPL, GPI, CFAP58, FGL1, FAM163A, TOR1AIP1, KCP, PRSS42P, DDX49, PIP5KL1, BORCS8, LRCH2,
ELF3, B4GALNT2, ARFGEF3, KIAA2013, LOXL2, RPUSD4, ZNHIT1, NRL, EXOC6B, ELAVL1, NXT2, PLEKHS1, OAT, PSMD1, NSG2, ZBTB4, RPS16, SNRNP40, PIGT, ZSCAN5B, ITGAX, RGS17, MCTS1, KARS1, CACNA2D2,
MINAR1, SELENOI, CLASP2, PAFAH1B3, OR51T1, BICDL1, TTC27, APCS, SEMA6D, AIF1, YPEL4, SLC24A4, RDH10, ETNK1, OSTC, POLR1B, PRR18, TXNRD3, TST, RBBP5, MED19, HDAC2, HK2, DNAJC27, MDGA1,
LRP1B, BMPR2, ERO1A, MYO7A, SLC35D1, PCSK7, ARRB1, HDHD3, IKZF2, KLHL29, RDH16, ATP9A, CHID1, PPP2R1B, CRK, OR4K1, GIGYF1, MTHFD2L, SMCO1, UBFD1, SPOCK2, BMPR1B, SLC25A10, LRRC19, EBF1,
SLC5A9, KIAA0753, CISD3, RBIS, DDX27, GPRIN2, REM1, AGTPBP1, TRIM26, STK36, NEURL4, MDP1, KMT5A, WDR77, HAGHL, TBX3, OLFM4, PGD

Low expression (624):
AIRIM, CENPM, NTMT1, PADI6, EMC3, VTI1B, REEP3, RNASEK, RAB24, SSR3, ABHD16A, TEX13A, GAST, CDC42EP1, SAV1, COMT, AUP1, CA4, C17orf58, MRPL36, ABRAXAS1, EFCAB5, EXOSC7, CHAC2, KANSL1,
NCK2, CNOT10, NABP2, HSD3B2, ALAS1, MTERF4, NXT1, KMT5C, CCNB1, CNOT6L, MELTF, YIPF5, RSU1, HOOK2, DHRS11, AMBN, ARMC7, PAFAH1B2, TRAFD1, MYG1, COG2, WFIKKN2, SMC5, FAM180A, TUBG2,
IGF2BP1, LMBR1, NONO, ZNF644, HBS1L, SPP2, MPG, MTMR10, MED27, UBE2H, TMBIM6, MRPL30, VMA22, TMEM168, MED29, PROC, CAAP1, LRRC40, PHF23, CPLX4, RGMB, CCDC77, FAHD1, DNAJB11, ARHGEF2,
SDHC, NUP88, TAF6L, EPM2AIP1, ATP1B1, BROX, CD86, KCNK10, DPAGT1, MRPS16, AAR2, ATAD1, TARS1, MMADHC, SPRED1, RPUSD1, VMAC, WASHC3, POGLUT2, SQOR, CORT, FBXO45, EIF3B, SCLY, BLK,
NUDC, NLRX1, KMT5B, EMCN, LTV1, SELL, CRTC2, ANXA13, CYP1A2, HSD17B4, OR1B1, PRKRIP1, UHRF1, TMEM161B, CYP3A5, NATD1, SNTG2, REXO2, ZNF410, CARM1, RMND1, SGCE, AP5M1, RAB27A, METTL8,
MPDU1, LZTR1, ZSWIM1, SNX11, ARMCX2, ZMYND11, TSPYL1, USP24, GAMT, AKAP10, MDFI, MAGEH1, DLG3, SLC15A2, TM9SF1, FAM20B, PECR, RNPEPL1, TDRD3, NCBP3, ECT2, HRAS, CORO1A, GLE1, CCNG1,
RPS15, AMACR, FERMT1, MICAL2, MEPCE, GATA5, LPAR4, RIOK2, CHMP7, EMP3, SLC16A9, PKM, BTBD6, PHAF1, ST6GAL2, C11orf24, PAPOLG, IGSF3, PUM3, SNRNP25, FAM178B, PIK3R6, ZFYVE1, CDC42EP2, SERPINA1,
SULT1C2, GCA, PEX3, BCL2L14, HNRNPDL, MRPS31, STIM1, ZNF473, GTF2F2, FAM110A, PDZK1IP1, ZNF169, METAP1D, COMMD3, MIOX, TLCD4, MYF6, AZGP1, BHLHA15, GLB1, TMCO6, TSSK2, GNB1, FKBP1A, RCC1,
TAOK1, ENOX1, MRPS17, ERC2, PHF14, RNF180, GBP7, PAN3, DHX30, NCSTN, NDUFB9, MMP12, TGM4, PRPF19, SNRNP70, NANS, PRR12, COX7A2, ITGAE, DYNC1LI1, RITA1, APPBP2, LOXL3, NEK2, GRIK4,
CHSY1, ARCN1, GAL3ST1, SUGP2, KCNE4, PNOC, TIPIN, RPL13, UPB1, DARS2, FANCI, CILK1, MTIF2, NLE1, VPS37C, TMCC3, RPAP2, ACP2, XXYLT1, ZFP42, GNL3, APOA4, GPS2, DERL1, UBL7,
DEGS2, ARSK, MISP, PDC, CUL2, TENM4, TSPAN9, AGPAT5, RPL11, LSM14A, CERT1, DCAKD, SH3RF2, ISCA1, TBC1D10B, NUDT1, TRMT10C, HEATR1, FHIP2B, ABHD17C, SENP6, TRPT1, ZFAND6, CTSA, FKBP3,
CHD1, NLRP5, RHOU, SFSWAP, ACOXL, FLCN, KATNAL1, THOC3, KRT79, BCO1, F2RL1, YIPF4, HINFP, RANBP9, MAU2, MCOLN2, LAP3, FUBP1, HOMER2, PIR, SH3BP2, C10orf53, SENP3, KIAA1191, ELL,
KLF15, STAT6, UBE4A, STK4, CBX2, MAST3, PUM1, MRPL12, FANCE, STAMBP, QPCT, EEF1G, N4BP2L2, R3HDM2, LPAR3, BORCS7, TAGAP, CSNK2A1, IFIT1B, KDM3A, APIP, CCAR2, RRP7A, PROKR1, WDR5,
MPRIP, CCDC171, WAC, MAT2B, GP1BA, GMEB1, DCTN5, ZNF623, LEFTY1, DIS3L2, POMGNT1, RTP4, EGFL7, BTF3L4, EPHA5, CLSTN3, DOLPP1, NOL9, THOC1, SAA1, RNF122, LITAF, SETD4, INCA1, DCDC2,
SLC38A7, TBC1D22A, EDF1, AVPI1, ERP44, RNF8, RNPC3, TMT1B, TRIR, IPO11, EIF2S1, GSX2, OVCH2, NPEPPS, USP46, MCPH1, SMPD4, C14orf39, RIPK2, SKA2, WDR45B, TMC8, USP21, RNF208, LDHC,
SHMT1, RETSAT, FERMT2, LEMD2, DDX24, MRPL33, WDR55, DENND1C, DLGAP4, GNMT, PIGN, C6orf62, ECHDC1, PSMB8, ZNF22, TLR6, SIRT3, SACK1G, PFDN2, TACC3, GPR34, NME7, PNRC1, ISL2, NAGPA,
XCR1, PRKCZ, VPS45, MYH4, B3GNT3, SBNO2, MLYCD, KTI12, RNF141, RNF43, BNIP2, RHOBTB2, LZIC, CMKLR2, SERBP1, RPE, SERPINB4, KAT2A, VPS52, ACTG1, LUC7L, LYRM2, TERT, BTG2, IL1R2,
UBE2I, KDM5B, NDUFS4, AAMP, PLA2G15, UBE2A, FBP2, SPATS2, SAR1A, SELENOW, GGT7, INTS4, AMZ2, FAM241B, OSBPL6, PGLYRP1, USE1, MLF2, F2, NEIL3, PHB2, WDR26, ELOVL3, AKAP14, KRAS,
BCL2L2, RABL2A, GYPC, TMEM39B, ERGIC1, IDO2, ALG3, MICOS13, HACL2, RMI1, KRT13, DOK3, TUBGCP5, ARV1, ZFYVE26, PLPP5, TRAM1, DAP3, GRHL1, SASS6, FGF21, KRIT1, LRRK2, CINP, AGXT,
CD5, RHPN1, SPTLC1, MRPS23, IL23A, ACAA2, SAP18, ASPDH, RNASE12, FBXO32, CD40, CXCL17, SIGLECL1, MYH3, GTF3C5, RP1L1, HPS1, EDARADD, CLPS, TMEM132A, KDM4B, JADE1, GNPAT, BUB1, SH3YL1,
MTFR1L, B3GAT1, GRAMD1A, BCL2L13, GUK1, SLC39A13, PSMD3, HYAL1, RPS21, ETV2, GIN1, LRRC42, HSF5, PHKA2, SRPX2, EIF4ENIF1, RCE1, PHLDA1, ERCC3, HINT3, EPS8L2, SIKE1, NCKAP1L, RAB17, UNC45A,
AGFG1, SETX, MPO, PLA2G1B, LMBRD1, ITGAV, MCRIP1, POC1A, SYS1, LRRC56, CCDC59, DGKK, PANK1, BBS4, SCYL3, SECISBP2L, AGPAT1, NSF, LOX, FAM167B, KCNK16, NDUFAF3, CNOT1, PICALM, LMCD1,
SCP2, GRAP2, TBC1D13, PARP2, SUZ12, MSRB1, RBM11, MEGF6, DNAJC15, LLGL2, MSC, WBP1, TSPAN10, PLIN5, BRK1, LTB4R, TRMT10B, TSLIG3C, CLIP4, TRAM1L1, ATP6V0D1, SEC63, TSPAN7, RNFT1, NXNL1,
SRSF6, MYPN, EXOC3, ALDH3A2, NSUN2, FMO2, G6PC2, MRPS9, TMEM154, CIMAP2, METAP2, HARS2, FETUB, RNF2, C1orf54, GPN2, JAM2, C15orf40, SUPT5H, PSMD10, MRPL16, ANAPC1, EIF3I, PAH, CCDC198,
BCL2L10, BZW1, MADD, CTDSPL2, CSNK1E, CNNM4, CCN4, ESM1, METTL25B, CREB3, PGM5, RNF135, NUP210L, FIS1, DNAJC4, TMEM71, ZSCAN20, DGKG, FLAD1, BMP1, ATG13, RMP64, GSTM5, HSD17B13
